STAT3 19079543 CHIPCHIP MESC MOUSE
Mus musculus (genes given as human orthologs), ChEA3, literature ChIP-seq library

Content: genes bound by the factor in one published ChIP-seq study

Putative targets (748):
TNNT1, EIF4ENIF1, DDHD1, SMARCD2, LDB1, NASP, PCDHGA10, TCHHL1, LSM4, ATOH8, IGF2BP3, JAM2, H1-7, DCST1, PWP2, GTPBP6, KCNK9, DEPDC1B, SEMA4F, CPN2, HS3ST3B1, ZIC1, POU4F2, HAS2, LY6G6E,
DAB2IP, ZBTB7C, POU3F2, HOXC12, NUP153, SELENBP1, SFRP5, POLG2, MNDA, PTF1A, PTPRM, FEZF2, LRRK1, SSTR3, CUX2, PI4KA, HOXD10, PIGW, HOXA7, UBL7, XPO6, PAX7, HOXB4, MCM9, CACNA1F,
DUOXA1, MRAS, GTF2A2, ITGA3, COL27A1, XPO7, NKX1-2, NRP2, RBBP5, NTN4, CDK7, MAEA, AKAP8, SDK2, SGCB, THPO, FLOT1, SERPINF2, PFKM, PIM1, HOXC13, GYPC, PANK1, FOXL1, BHLHE41,
LYPD2, MKS1, ESRP2, NKX2-2, RTCA, EMB, GLRA4, ALYREF, CDC42EP2, VAX1, TIMELESS, RBBP6, ERRFI1, ARL4C, RRM2B, TEAD1, RAB5A, KCNJ2, DDX59, GABRA1, TYROBP, CFD, ENAM, VPS11, PKN2,
OSR2, APBB2, ALG14, ADIPOR2, KDSR, RORA, HOXA11, MSH6, DUSP26, RAB32, PRKAR1B, PAX9, MAP3K4, DNAJC18, FOSL2, RIDA, TWF1, STAT1, EIF3L, SENP8, TPM4, ANP32B, FBF1, RABEP2, PAX5,
RASEF, KLC4, SGK2, SEMA4D, ASIC3, COIL, SLC6A13, PHF19, STYK1, AARS2, PTPRU, EPHA7, WT1, OPN5, PLEKHF1, SS18L1, MCM2, HOXB9, TARS1, TPD52L1, FOXA2, POU4F3, RPUSD4, MECOM, TMPRSS6,
ICAM1, WSB2, VWA5A, FDPS, STEAP1, GNB2, JPH2, MOGAT2, NR2F1, SHC1, ERGIC3, MAN1B1, MLLT3, NECTIN2, SLC14A1, NOS1AP, CEP112, FRAT2, COL8A2, UPK3B, TSPAN32, GLB1, ISL2, IER5L, EMX1,
SLC30A7, SLC12A4, PDGFRA, KCNB1, RARG, ALX1, IRF2, RBM3, NPAS3, P2RY12, SLC25A51, IRF1, FRZB, PRSS23, SFRP1, OSBPL1A, SLC27A2, RCE1, LRRC2, LDLR, SP8, PDE6G, EPPK1, ULK1, PLD1,
PPM1B, TAF1C, PUS1, SLC32A1, PLEKHG3, RPL7L1, PAX6, RALBP1, EHD1, LRRC46, LIN28A, FBXO7, TSKU, ROBO4, UBA3, ODC1, LARP4B, DPF3, TRMT2A, MFAP1, SLC26A8, SLC7A5, HOXD9, LRP6, LAP3,
STAMBP, PRDM1, PDZK1, LEP, FRS3, PNKD, SCG2, SLCO2B1, CPN1, EBF1, PRAMEF12, PSMB8, UPF1, RPL3L, NPFFR2, DLX5, ARMC2, MED26, GTF2F1, YTHDF1, RNASEL, TRAK1, RILP, ME3, ACOX1,
TMEM39B, CCDC70, FAM3B, AZIN2, FOXL2, LMX1B, HOXC6, LRRC28, B3GAT1, PITX1, PLLP, SMUG1, MAN1A2, BSN, NRBF2, AXL, CTSZ, PCDHB16, HTRA1, EPGN, RAC2, STK40, ZIC5, FGA, TRARG1,
GAS2L1, PRR14, GIPC3, SUCLG2, TRADD, WIF1, MYOZ3, DRC4, PCDHGB6, HSPA2, MEF2D, HMX1, KRCC1, IPO9, RPL24, CCNI, SYN1, FIGLA, TPP2, SPSB1, WNK2, HOXB13, MIER2, RUSC1, ASAP3,
HACD2, NCOA2, SNF8, ARIH1, GAB2, KIRREL1, EMX2, ANO1, SIM1, TOMM22, ABLIM1, GALNT7, BID, ONECUT1, DYM, CLCN7, BCAS1, IFITM2, PIGL, G0S2, DLG1, DRC5, STK3, TOMM7, WNT6,
BARX1, ARL6IP6, HOXB8, SSBP4, CLPP, GNAS, NDE1, SCP2, HPS3, THOC7, SCN4A, SLC39A5, ALOX12, WNT7B, SPAG5, POLQ, SH2B3, ENC1, LHX1, CABLES1, ADORA1, MCRS1, BDKRB2, PPP1R15B, GDF10,
PTPN1, BRWD1, GLIS3, NR2F2, SLC39A11, TMEM54, LYNX1, BHLHE22, SYN3, GCKR, LAPTM4B, FGF12, TBX2, EEA1, RPS24, SNRPA, MCOLN2, TTC4, RIPK1, PTBP1, TCF7, DMRT2, ZFP36, MCL1, RUNX3,
MYCBP, NFATC1, PRRT3, CYP1B1, IL6ST, FANCC, NDUFB7, SIX3, FBXL18, NCOA6, NUP58, LAD1, ADM, SPATS1, CERS6, TBK1, CERS4, ZFP36L1, SOX21, ZFAND3, STC1, IL16, SLC6A2, MUC1, PTH1R,
DPP6, ALDH3B1, ADM2, FBXO39, WDFY3, SRXN1, STX6, HLX, NEMF, CYP51A1, CCL3, HMGB4, RYBP, ORC5, RPUSD2, OSR1, SCN8A, SLC7A4, ZFYVE19, CACNA2D3, FGFR1, ING1, WDR72, RTN2, ITGB4,
NT5DC2, GBX1, NME1, HERPUD1, OPRL1, HOXC8, LYZL1, TMEM86A, PDCD7, ABCA13, TMEM44, RAB7A, CABLES2, HOXB6, AGAP2, GHRH, SIX2, AACS, SLC30A1, NDUFA5, RTN4IP1, DCAF12L1, IKZF1, CCDC80, DLL3,
GPR35, LGI1, NDST1, EEF1G, CSDC2, TPT1, APOBEC2, FUT4, ELMO2, RPS6KB2, ASXL1, SEC14L2, TMEM134, SIRT5, PLEKHA7, MYD88, GRIK4, MDGA2, REST, NECAP2, WNT2B, GSTCD, MYO1G, MXD3, TXNRD1,
PDGFB, KDM6B, COPG1, NOXA1, TOM1L1, TCF25, PRODH, NFKBIE, RNF125, SHC4, NCDN, TMEM63C, CRIPTO, TRIB3, BAZ2B, YIPF7, RNF166, LHX8, DOLK, MPV17, FOXB2, CBLN1, ATP11A, PRKCB, MSX1,
EBF2, HOXA3, ORMDL3, CSN1S2BP, GLO1, KAZALD1, LHX5, OTOS, GRIA2, PLCD3, CNNM4, SEC61A1, TNFSF9, ATP2B2, ASH2L, LDLRAP1, GTF3C3, ARV1, NDST2, LY6H, PIP5KL1, ESPL1, UBE2M, NFIL3, SOCS3,
NRTN, ONECUT2, YWHAZ, DHRS13, ARHGAP24, WAC, STRN, ACVR1, DENND2C, DNAJC11, FDX1, ATP6V1E2, ARID5B, XKR4, PPM1F, GOLPH3, PCDH10, PKNOX2, APOH, NKX2-3, FEV, CSRP2, GATA3, COX7A2, ZFAT,
NSMCE1, NUDT12, LHX9, COX6A2, EOMES, KCNK2, FABP1, CBX4, UBA1, MUTYH, UBE2R2, SECISBP2, IFT20, PCDHGA12, GAS7, NDUFA10, MBD3, TNFSF11, HAND2, TONSL, UNC119, PCDH1, FKBP8, FBN2, CEACAM18,
NPLOC4, PITX2, SUOX, HSPA4L, TXNL1, POSTN, NLN, PAX1, SLC34A3, MCF2, KREMEN2, BRD2, KIF22, HACD1, TACC2, BAG1, FBXO15, RYR2, NAPRT, ITGAL, NR5A1, SMAD2, SLC29A2, SULF2, KRT31,
STAT2, RB1CC1, VWC2, SMARCA1, EGR2, SLC4A3, ID1, KHDRBS3, WARS1, CHRDL2, PFKFB4, DHRS3, NSG1, KCNJ6, RECQL5, COL4A3, BACE1, SCNM1, TMUB1, ZBTB24, VPS28, NMRAL1, STAMBPL1, PRKCE, SUB1,
ANKRD24, CMTM7, GATA2, BPIFC, NACC1, NOL11, CPNE5, CORO2A, STAT3, ADRB2, CYB5R3, ADAP2, AEN, STAU1, ELOF1, DLGAP2, PRICKLE1, SFTPD, FOS, MT2A, LEF1, PCSK9, BHLHA15, SMAP1, LSM14B,
PROX1, PIP5K1C, PCNX3, TMEM177, HOXA10, LHX2, SALL4, MAFB, SYNCRIP, SLC30A5, EIF1, LPP, MLLT6, ASRGL1, DIDO1, GAD1, MYCN, USP30, CUEDC2, SALL3, XYLT2, ADARB2, EXTL1, ATG10, COL12A1,
TMEM132E, HELZ, PSMC4, HOOK2, SLC10A4, TMED1, NFU1, CDK2AP2, PRSS27, B3GNT7, CPA1, SLC41A2, C1RL, RAX, FOXD2, OLIG2, GNS, TPST2, SLC14A2, NR4A2, SCLY, RLIM, HADHA, CHKA, KRTAP13-1,
BRSK2, FASTKD1, OCM, GNB5, ECEL1, TENM4, RGS5, NALCN, SOX15, PSMD7, HIVEP3, NRAS, GDNF, UNC5B, NACC2, MKX, NKX2-5, NECTIN3, TMEM25, HOXD13, FOXC2, HELB, GFRA4, GALNT17, MRPS5,
COQ7, YWHAH, GATA6, CADPS2, FOXD4, PAK4, LBX1, SNRPB2, FREM1, RND3, GRM8, PCDHGB5, ATF3, ATP5MC2, EPHX1, HIRIP3, KARS1, ZFP57, CDKN2C, FRAS1, PCOLCE, FOXD1, PTP4A1
